telencephalon mantle layer (part 1 of 2)
Mus musculus, Alliance of Genome Resources curated wild-type expression

Identifier: EMAPA:16911
Parent terms: part of telencephalon
Aspect: anatomical structure

Genes expressed here (800):
- 4732419C18Rik: (TS23, RNA in situ) PMID:21267068
- 4921524J17Rik: (TS19, RNA in situ) PMID:20436479
- 4930544M13Rik: (TS23, RNA in situ) PMID:21267068
- 5830411J07Rik: (TS23, RNA in situ) PMID:21267068
- 6330444E15Rik: (TS23, RNA in situ) PMID:21267068
- 6430548M08Rik (RIKEN cDNA 6430548M08 gene): (TS19, RNA in situ) PMID:20436479
- 9630041I06Rik: (TS23, RNA in situ) PMID:21267068
- A130014H13Rik: (TS23, RNA in situ) PMID:21267068
- A830049F12Rik: (TS23, RNA in situ) PMID:21267068
- Aadacl4fm1: (TS23, RNA in situ) PMID:21267068
- Abat (4-aminobutyrate aminotransferase): (TS23, RNA in situ) PMID:21267068
- Abtb2: (TS23, RNA in situ) PMID:21267068
- Ackr3: (TS23, RNA in situ) PMID:21267068
- Acsl4: (TS23, RNA in situ) PMID:21267068
- Acsl6: (TS23, RNA in situ) PMID:21267068
- Acvr1: (TS19, RNA in situ) PMID:20436479
- Adam23: (TS23, RNA in situ) PMID:21267068
- Adamts2 (ADAM metallopeptidase with thrombospondin type 1 motif 2): (TS19, RNA in situ) PMID:20436479
- Adarb2: (TS23, RNA in situ) PMID:21267068
- Adcyap1: (TS23, RNA in situ) PMID:21267068; (TS19, RNA in situ) PMID:20436479
- Adgrv1: (TS19, RNA in situ) PMID:20436479
- Agap1: (TS23, RNA in situ) PMID:21267068
- Ajap1: (TS23, RNA in situ) PMID:21267068
- Alcam: (TS23, RNA in situ) PMID:21267068
- Aldh1a3: (TS23, RNA in situ) PMID:21267068
- Aldh1l1: (TS23, RNA in situ) PMID:21267068
- Alx3: (TS23, RNA in situ) PMID:21267068
- Amy: (TS23, RNA in situ) PMID:21267068
- Ano1 (anoctamin 1, calcium activated chloride channel): (TS23, RNA in situ) PMID:21267068
- Apaf1: (TS17, knock-in reporter) PMID:9753320
- Arhgap11a: (TS23, RNA in situ) PMID:21267068
- Arhgap26: (TS23, RNA in situ) PMID:21267068
- Arl4d: (TS23, RNA in situ) PMID:21267068
- Arpp21 (cyclic AMP-regulated phosphoprotein, 21): (TS23, RNA in situ) PMID:21267068
- Arrb1 (arrestin, beta 1): (TS23, RNA in situ) PMID:21267068
- Arx (aristaless related homeobox): (TS21, RNA in situ) PMID:21122108; (TS21, RNA in situ) PMID:15682394; 4 more
- Arxes1: (TS23, RNA in situ) PMID:21267068
- Asb4: (TS23, RNA in situ) PMID:21267068
- Asic2: (TS23, RNA in situ) PMID:21267068
- Asic4 (acid-sensing ion channel family member 4): (TS23, RNA in situ) PMID:21267068
- Asns: (TS23, RNA in situ) PMID:21267068
- Astn2: (TS23, RNA in situ) PMID:21267068
- Atxn7: (TS23, RNA in situ) PMID:21267068
- Avp: (TS19, RNA in situ) PMID:20436479
- Axin1: (TS19, RNA in situ) PMID:20436479
- B3galt2: (TS23, RNA in situ) PMID:21267068
- B3gat1: (TS23, RNA in situ) PMID:21267068
- B4galnt1: (TS23, RNA in situ) PMID:21267068
- Bach2: (TS23, RNA in situ) PMID:21267068
- Barhl2: (TS19, RNA in situ) PMID:27887593; (TS23, RNA in situ) PMID:21267068
- Barx2: (TS20, RNA in situ) PMID:9122247
- Bcan: (TS23, RNA in situ) PMID:21267068
- Bcor: (TS19, RNA in situ) PMID:20436479
- Begain: (TS23, RNA in situ) PMID:21267068
- Bhlhb9 (basic helix-loop-helix domain containing, class B9): (TS19, RNA in situ) PMID:20436479
- Bicd1 (BICD cargo adaptor 1): (TS23, RNA in situ) PMID:21267068
- Bkgd: (TS23, RNA in situ) PMID:21267068
- Bmerb1: (TS23, RNA in situ) PMID:21267068
- Bmp4: (TS19, RNA in situ) PMID:20436479
- Bmper: (TS19, RNA in situ) PMID:20436479
- Boc: (TS23, RNA in situ) PMID:21267068
- Brap: (TS23, RNA in situ) PMID:21267068
- Brinp1: (TS23, RNA in situ) PMID:21267068
- Brinp3: (TS23, RNA in situ) PMID:21267068
- Bsnd: (TS23, RNA in situ) PMID:21267068
- Btbd3: (TS23, RNA in situ) PMID:21267068
- Bub3: (TS23, RNA in situ) PMID:21267068
- C1ql3: (TS23, RNA in situ) PMID:21267068
- C230057M02Rik: (TS23, RNA in situ) PMID:21267068
- Ca11 (carbonic anhydrase 11): (TS23, RNA in situ) PMID:21267068
- Cacna1e (calcium channel, voltage-dependent, R type, alpha 1E subunit): (TS23, RNA in situ) PMID:21267068
- Cacna1h: (TS23, RNA in situ) PMID:21267068
- Cacna2d2: (TS23, RNA in situ) PMID:21267068
- Cacna2d3: (TS23, RNA in situ) PMID:21267068
- Cadm2: (TS23, RNA in situ) PMID:21267068
- Cadps (Ca2+-dependent secretion activator): (TS23, RNA in situ) PMID:21267068
- Cadps2: (TS23, RNA in situ) PMID:21267068
- Calb1: (TS23, RNA in situ) PMID:21267068
- Camk2a: (TS23, RNA in situ) PMID:21267068
- Camk2d: (TS23, RNA in situ) PMID:21267068
- Camkv: (TS23, RNA in situ) PMID:21267068
- Capn15: (TS20, knock-in reporter) PMID:32885237
- Capn7: (TS19, RNA in situ) PMID:20436479
- Carmil1: (TS23, RNA in situ) PMID:21267068
- Carmil3: (TS23, RNA in situ) PMID:21267068
- Cbfa2t3 (CBFA2/RUNX1 translocation partner 3): (TS19, RNA in situ) PMID:19618476; (TS17, RNA in situ) PMID:19618476
- Cbln2: (TS23, RNA in situ) PMID:21267068
- Ccdc85a: (TS23, RNA in situ) PMID:21267068
- Cck: (TS23, RNA in situ) PMID:21267068
- Ccl2: (TS23, RNA in situ) PMID:21267068
- Ccnd1: (TS19, RNA in situ) PMID:20436479
- Ccnd2: (TS19, RNA in situ) PMID:20436479
- Ccser1: (TS23, RNA in situ) PMID:21267068
- Cd1d1: (TS23, RNA in situ) PMID:21267068
- Cdh13: (TS23, RNA in situ) PMID:21267068
- Cdh23 (cadherin related 23 (otocadherin)): (TS23, RNA in situ) PMID:21267068
- Cdh8: (TS23, RNA in situ) PMID:21267068
- Cdhr1: (TS23, RNA in situ) PMID:21267068
- Cdkn2d (cyclin dependent kinase inhibitor 2D): (TS23, RNA in situ) PMID:21267068
- Cemip2 (cell migration inducing hyaluronidase 2): (TS19, RNA in situ) PMID:20436479
- Cep170b: (TS23, RNA in situ) PMID:21267068
- Cers4: (TS23, RNA in situ) PMID:21267068
- Cetn3: (TS23, RNA in situ) PMID:21267068
- Cfh (complement component factor h): (TS23, RNA in situ) PMID:21267068
- Cflar: (TS23, RNA in situ) PMID:21267068
- Cgref1 (cell growth regulator with EF hand domain 1): (TS23, RNA in situ) PMID:21267068
- Chd5: (TS23, RNA in situ) PMID:21267068
- Chrm2: (TS23, RNA in situ) PMID:21267068
- Chrna2: (TS23, RNA in situ) PMID:21267068
- Chst15: (TS23, RNA in situ) PMID:21267068
- Chst2: (TS23, RNA in situ) PMID:21267068
- Cited1: (TS23, RNA in situ) PMID:21267068
- Ckb: (TS23, RNA in situ) PMID:21267068
- Clcn1: (TS23, RNA in situ) PMID:21267068
- Clcn2 (chloride channel, voltage-sensitive 2): (TS23, RNA in situ) PMID:21267068
- Clip1: (TS22, RNA in situ) PMID:21122108
- Clip2: (TS23, RNA in situ) PMID:21267068
- Clybl: (TS23, RNA in situ) PMID:21267068
- Cntfr: (TS19, RNA in situ) PMID:20436479
- Cntn1 (contactin 1): (TS23, RNA in situ) PMID:21267068
- Cntn2: (TS23, RNA in situ) PMID:21267068
- Cntn6: (TS23, RNA in situ) PMID:21267068
- Cntnap3: (TS23, RNA in situ) PMID:21267068
- Cobl: (TS23, RNA in situ) PMID:21267068
- Col22a1: (TS19, RNA in situ) PMID:20436479
- Col8a1: (TS23, RNA in situ) PMID:21267068
- Cplx1: (TS23, RNA in situ) PMID:21267068
- Cpne4: (TS23, RNA in situ) PMID:21267068
- Cpne7: (TS23, RNA in situ) PMID:21267068
- Crim1: (TS23, RNA in situ) PMID:21267068
- Crtac1: (TS23, RNA in situ) PMID:21267068
- Crym: (TS19, RNA in situ) PMID:20436479
- Csmd3: (TS23, RNA in situ) PMID:21267068
- Csrp2: (TS23, RNA in situ) PMID:21267068
- Ctcfl: (TS23, RNA in situ) PMID:21267068
- Ctnnb1: (TS19, RNA in situ) PMID:20436479; (TS22, RNA in situ) PMID:21122108
- Ctxn1 (cortexin 1): (TS23, RNA in situ) PMID:21267068
- Cux1: (TS22, RNA in situ) PMID:21122108
- Cux2: (TS23, RNA in situ) PMID:21122108; (TS21, RNA in situ) PMID:21122108; 1 more
- Cx3cl1: (TS23, RNA in situ) PMID:21267068
- Cxadr: (TS23, RNA in situ) PMID:21267068
- Cxcr4: (TS23, RNA in situ) PMID:21267068
- D930028M14Rik: (TS23, RNA in situ) PMID:21267068
- Dab1: (TS23, RNA in situ) PMID:21267068
- Dab2ip: (TS23, RNA in situ) PMID:21267068
- Dach1: (TS23, RNA in situ) PMID:21267068
- Dact1: (TS23, RNA in situ) PMID:21267068
- Dalrd3 (DALR anticodon binding domain containing 3): (TS23, RNA in situ) PMID:21267068
- Dbx1: (TS19, RNA in situ) PMID:20436479
- Dcc: (TS23, RNA in situ) PMID:21267068
- Dcdc5: (TS23, RNA in situ) PMID:21267068
- Dcps: (TS23, RNA in situ) PMID:21267068
- Dcx: (TS19, RNA in situ) PMID:20436479
- Ddx17: (TS23, RNA in situ) PMID:21267068
- Dennd11: (TS23, RNA in situ) PMID:21267068
- Dio3: (TS23, RNA in situ) PMID:21267068
- Diras1: (TS23, RNA in situ) PMID:21267068
- Dkc1: (TS24, RNA in situ) PMID:10903840
- Dkk1: (TS20, RNA in situ) PMID:10495270
- Dkk3 (dickkopf WNT signaling pathway inhibitor 3): (TS19, RNA in situ) PMID:20436479
- Dlc1: (TS23, RNA in situ) PMID:21267068
- Dlgap2: (TS23, RNA in situ) PMID:21267068
- Dlgap4: (TS23, RNA in situ) PMID:21267068
- Dlk1: (TS19, RNA in situ) PMID:20436479
- Dlx1: (TS18, RNA in situ) PMID:10516593; (TS23, RNA in situ) PMID:21267068; 4 more
- Dlx2: (TS18, RNA in situ) PMID:10516593; (TS21, RNA in situ) PMID:15682394; 6 more
- Dlx5: (TS18, RNA in situ) PMID:10516593; (TS18, immunohistochemistry) PMID:10516593; 4 more
- Dlx6: (TS20, RNA in situ) PMID:9247261; (TS20, RNA in situ) PMID:9415433
- Dlx6os1: (TS19, RNA in situ) PMID:20436479; (TS22, RNA in situ) PMID:15376329
- Dmbx1: (TS19, RNA in situ) PMID:20436479
- Dnajc6 (DnaJ heat shock protein family (Hsp40) member C6): (TS23, RNA in situ) PMID:21267068
- Dner (delta/notch-like EGF repeat containing): (TS23, RNA in situ) PMID:21267068
- Dock7: (TS23, RNA in situ) PMID:21267068
- Dpf1: (TS23, RNA in situ) PMID:21267068
- Dpf3: (TS23, RNA in situ) PMID:21267068
- Draxin: (TS23, RNA in situ) PMID:21267068
- Drc8: (TS23, RNA in situ) PMID:21267068
- Dubr: (TS23, RNA in situ) PMID:21267068
- Dusp26: (TS23, RNA in situ) PMID:21267068
- Dusp4: (TS19, RNA in situ) PMID:20436479
- Dusp5: (TS23, RNA in situ) PMID:21267068
- Dync1i1: (TS23, RNA in situ) PMID:21267068
- Dynll2 (dynein light chain LC8-type 2): (TS23, RNA in situ) PMID:21267068
- E130008D07Rik: (TS23, RNA in situ) PMID:21267068
- Ebf1: (TS22, RNA in situ) PMID:22735158; (TS20, immunohistochemistry) PMID:8756438; 1 more
- Ebf3: (TS19, RNA in situ) PMID:20436479
- Edn1: (TS23, RNA in situ) PMID:21267068
- Efnb1: (TS19, RNA in situ) PMID:20436479; (TS17, immunohistochemistry) PMID:11306625
- Efnb2: (TS22, immunohistochemistry) PMID:11306625; (TS23, RNA in situ) PMID:21267068
- Efnb3: (TS23, RNA in situ) PMID:21267068
- Egfr: (TS23, RNA in situ) PMID:21267068
- Eif1b: (TS23, RNA in situ) PMID:21267068
- Eldr: (TS22, knock-in reporter) PMID:26034286
- Elf4: (TS23, RNA in situ) PMID:21267068
- Elfn1: (TS23, RNA in situ) PMID:21267068
- Elmo1: (TS23, RNA in situ) PMID:21267068
- Elmod1: (TS23, RNA in situ) PMID:21267068
- Eml6: (TS23, RNA in situ) PMID:21267068
- Emx1: (TS19, RNA in situ) PMID:15469968; (TS22, RNA in situ) PMID:10342446
- Emx2: (TS19, RNA in situ) PMID:20436479; (TS23, RNA in situ) PMID:21267068
- Eogt: (TS23, RNA in situ) PMID:21267068
- Eomes: (TS18, RNA in situ) PMID:10330500; (TS17, RNA in situ) PMID:10473127; 2 more
- Epb41l1: (TS23, RNA in situ) PMID:21267068
- Epb41l4a: (TS23, RNA in situ) PMID:21267068
- Epdr1: (TS19, RNA in situ) PMID:20436479
- Epha3: (TS19, RNA in situ) PMID:20436479; (TS23, RNA in situ) PMID:21267068
- Epha5: (TS23, RNA in situ) PMID:21267068; (TS19, RNA in situ) PMID:20436479
- Epha7: (TS23, RNA in situ) PMID:21267068; (TS25, RNA in situ) PMID:8750872
- Epha8: (TS23, RNA in situ) PMID:21267068; (TS19, RNA in situ) PMID:20436479
- Ephb1: (TS23, RNA in situ) PMID:21267068
- Ephb2: (TS19, RNA in situ) PMID:20436479
- Erbb2: (TS19, RNA in situ) PMID:20436479
- Erbb4: (TS23, RNA in situ) PMID:21267068
- Esx1: (TS23, RNA in situ) PMID:21267068
- Exo1: (TS23, RNA in situ) PMID:21267068
- Exoc6: (TS23, RNA in situ) PMID:21267068
- Ezh2: (TS22, RNA in situ) PMID:21122108
- F2r: (TS19, RNA in situ) PMID:20436479
- Fabp7: (TS23, RNA in situ) PMID:21267068
- Fam107a: (TS19, RNA in situ) PMID:20436479
- Fam110a: (TS23, RNA in situ) PMID:21267068
- Fam184b: (TS23, RNA in situ) PMID:21267068
- Fam241b: (TS23, RNA in situ) PMID:21267068
- Fat3: (TS23, RNA in situ) PMID:21267068
- Fbxw24: (TS23, RNA in situ) PMID:21267068
- Fem1b: (TS19, RNA in situ) PMID:20436479
- Fezf1: (TS23, RNA in situ) PMID:21267068
- Fezf2: (TS19, RNA in situ) PMID:20436479
- Fgd3: (TS23, RNA in situ) PMID:21267068
- Fgd5: (TS23, RNA in situ) PMID:21267068
- Fgf15: (TS23, RNA in situ) PMID:21267068; (TS19, RNA in situ) PMID:20436479
- Fgfr1: (TS19, RNA in situ) PMID:20436479
- Fibcd1: (TS23, RNA in situ) PMID:21267068
- Fign: (TS23, RNA in situ) PMID:21267068
- Flrt3 (fibronectin leucine rich transmembrane protein 3): (TS23, RNA in situ) PMID:21267068
- Fosl2: (TS23, RNA in situ) PMID:21267068
- Foxa3: (TS22, RNA in situ) PMID:21122108
- Foxb1: (TS19, RNA in situ) PMID:20436479
- Foxd1: (TS19, RNA in situ) PMID:20436479
- Foxg1 (forkhead box G1): (TS19, RNA in situ) PMID:20436479; (TS23, RNA in situ) PMID:21267068
- Foxp1: (TS23, RNA in situ) PMID:21267068
- Foxp2: (TS23, RNA in situ) PMID:21267068
- Foxp4: (TS23, RNA in situ) PMID:21267068
- Frem1: (TS23, RNA in situ) PMID:21267068
- Fry: (TS23, RNA in situ) PMID:21267068
- Fst: (TS23, RNA in situ) PMID:21267068; (TS19, RNA in situ) PMID:20436479
- Fstl4: (TS23, RNA in situ) PMID:21267068
- Ftsj3 (FtsJ RNA 2'-O-methyltransferase 3): (TS23, RNA in situ) PMID:21267068
- Fzd3: (TS19, RNA in situ) PMID:20436479
- G2e3: (TS19, RNA in situ) PMID:20436479
- Gabra1: (TS23, RNA in situ) PMID:21267068
- Gabrb2: (TS23, RNA in situ) PMID:21267068
- Gabrg1: (TS23, RNA in situ) PMID:21267068
- Gabrg2 (gamma-aminobutyric acid type A receptor, subunit gamma 2): (TS23, RNA in situ) PMID:21267068
- Gad1: (TS19, RNA in situ) PMID:20436479; (TS23, RNA in situ) PMID:9876181; 1 more
- Gad2: (TS23, RNA in situ) PMID:21267068; (TS19, RNA in situ) PMID:20436479
- Galnt17: (TS23, RNA in situ) PMID:21267068
- Galntl6: (TS23, RNA in situ) PMID:21267068
- Gas7: (TS23, RNA in situ) PMID:21267068
- Gba2: (TS23, RNA in situ) PMID:21267068
- Gdf10: (TS19, RNA in situ) PMID:20436479
- Gfra1: (TS23, RNA in situ) PMID:21267068; (TS19, RNA in situ) PMID:20436479
- Gjc1: (TS23, RNA in situ) PMID:21267068
- Gjd2: (TS23, RNA in situ) PMID:21267068
- Gli3: (TS19, RNA in situ) PMID:20436479
- Gm10413 (predicted gene 10413): (TS23, RNA in situ) PMID:21267068
- Gm3012 (predicted gene 3012): (TS23, RNA in situ) PMID:21267068
- Gm5795 (predicted gene 5795): (TS23, RNA in situ) PMID:21267068
- Gnal: (TS23, RNA in situ) PMID:21267068
- Gnao1: (TS19, RNA in situ) PMID:20436479
- Gng7: (TS23, RNA in situ) PMID:21267068
- Gpc4: (TS23, RNA in situ) PMID:21267068
- Gpc5 (glypican 5): (TS23, RNA in situ) PMID:21267068
- Gpm6b: (TS23, RNA in situ) PMID:21267068; (TS19, RNA in situ) PMID:20436479
- Gpr165: (TS23, RNA in situ) PMID:21267068
- Gpr26: (TS23, RNA in situ) PMID:21267068
- Gpr50: (TS19, RNA in situ) PMID:20436479
- Gprasp2: (TS23, RNA in situ) PMID:21267068
- Grb14: (TS23, RNA in situ) PMID:21267068
- Gria1: (TS23, RNA in situ) PMID:21267068
- Grid1: (TS23, RNA in situ) PMID:21267068
- Grin1: (TS23, RNA in situ) PMID:21267068
- Grin2a: (TS23, RNA in situ) PMID:21267068
- Grin3a: (TS23, RNA in situ) PMID:21267068
- Grm5: (TS23, RNA in situ) PMID:21267068
- Gsc: (TS19, RNA in situ) PMID:20436479
- Gsx2: (TS19, RNA in situ) PMID:20436479
- Gucy1a1: (TS23, RNA in situ) PMID:21267068
- Gucy1b1 (guanylate cyclase 1, soluble, beta 1): (TS23, RNA in situ) PMID:21267068
- H1f1: (TS22, RNA in situ) PMID:21122108
- H2-Oa: (TS23, RNA in situ) PMID:21267068
- H2ac25: (TS19, RNA in situ) PMID:20436479
- Has3: (TS23, RNA in situ) PMID:21267068
- Hcn3: (TS23, RNA in situ) PMID:21267068
- Hes5: (TS19, RNA in situ) PMID:20436479
- Hip1r (huntingtin interacting protein 1 related): (TS23, RNA in situ) PMID:21267068
- Hmgb2: (TS19, RNA in situ) PMID:20436479
- Hmgcs2: (TS23, RNA in situ) PMID:21267068
- Hpca: (TS23, RNA in situ) PMID:21267068
- Hs3st4: (TS23, RNA in situ) PMID:21267068
- Hs6st2: (TS23, RNA in situ) PMID:21267068
- Hspa4l (heat shock protein 4 like): (TS23, RNA in situ) PMID:21267068
- Ica1 (islet cell autoantigen 1): (TS23, RNA in situ) PMID:21267068
- Id4: (TS19, RNA in situ) PMID:20436479
- Ifi44l: (TS23, RNA in situ) PMID:21267068
- Ift88: (TS19, knock-in reporter) PMID:19036983
- Igdcc3: (TS19, RNA in situ) PMID:20436479
- Igf2: (TS19, RNA in situ) PMID:20436479
- Igf2bp1: (TS19, RNA in situ) PMID:20436479
- Igfbp2: (TS19, RNA in situ) PMID:20436479
- Igfbp5: (TS19, RNA in situ) PMID:20436479
- Igsf1: (TS19, RNA in situ) PMID:20436479
- Igsf21 (immunoglobulin superfamily, member 21): (TS23, RNA in situ) PMID:21267068
- Ikzf1: (TS23, RNA in situ) PMID:21267068
- Il1rap: (TS19, RNA in situ) PMID:20436479
- Il1rapl1: (TS23, RNA in situ) PMID:21267068
- Ina (internexin neuronal intermediate filament protein, alpha): (TS23, RNA in situ) PMID:21267068
- Inf2 (inverted formin, FH2 and WH2 domain containing): (TS23, RNA in situ) PMID:21267068
- Inka2: (TS23, RNA in situ) PMID:21267068
- Inpp4b: (TS23, RNA in situ) PMID:21267068
- Insm1: (TS19, RNA in situ) PMID:20436479
- Ints10: (TS23, RNA in situ) PMID:21267068
- Ints5: (TS19, RNA in situ) PMID:20436479
- Ip6k1: (TS22, RNA in situ) PMID:21122108
- Ip6k2 (inositol hexaphosphate kinase 2): (TS22, RNA in situ) PMID:21122108
- Ipmk: (TS22, RNA in situ) PMID:21122108
- Iqsec1: (TS23, RNA in situ) PMID:21267068
- Iqsec3: (TS23, RNA in situ) PMID:21267068
- Irs4: (TS19, RNA in situ) PMID:20436479
- Irx5: (TS19, RNA in situ) PMID:20436479
- Isl1: (TS19, RNA in situ) PMID:20436479
- Islr2: (TS19, RNA in situ) PMID:20436479
- Itch: (TS23, RNA in situ) PMID:21267068
- Itga4: (TS23, RNA in situ) PMID:21267068
- Jdp2: (TS23, RNA in situ) PMID:21267068
- Jph4: (TS23, RNA in situ) PMID:21267068
- Kat6a: (TS22, RNA in situ) PMID:21122108
- Kcna2: (TS19, RNA in situ) PMID:20436479
- Kcna6: (TS23, RNA in situ) PMID:21267068
- Kcnc4: (TS23, RNA in situ) PMID:21267068
- Kcnd2: (TS23, RNA in situ) PMID:21267068
- Kcnj12 (potassium inwardly-rectifying channel, subfamily J, member 12): (TS23, RNA in situ) PMID:21267068
- Kcnj14: (TS23, RNA in situ) PMID:21267068
- Kcnmb4: (TS23, RNA in situ) PMID:21267068
- Kcnq3: (TS23, RNA in situ) PMID:21267068
- Kcnt1: (TS23, RNA in situ) PMID:21267068
- Kctd8: (TS23, RNA in situ) PMID:21267068
- Kif1a: (TS23, RNA in situ) PMID:21267068
- Kitl: (TS23, RNA in situ) PMID:21267068
- Kiz: (TS23, RNA in situ) PMID:21267068
- Klhl1: (TS23, RNA in situ) PMID:21267068
- Klhl13: (TS23, RNA in situ) PMID:21267068
- Klhl29: (TS23, RNA in situ) PMID:21267068
- Klhl5: (TS23, RNA in situ) PMID:21267068
- Klhl8: (TS23, RNA in situ) PMID:21267068
- Kndc1 (kinase non-catalytic C-lobe domain (KIND) containing 1): (TS23, RNA in situ) PMID:21267068
- Lamp5 (lysosomal-associated membrane protein family, member 5): (TS23, RNA in situ) PMID:21267068
- Lbhd2: (TS19, RNA in situ) PMID:20436479
- Lcor: (TS19, RNA in situ) PMID:20436479
- Lef1: (TS19, RNA in situ) PMID:20436479
- Lgi3 (leucine-rich repeat LGI family, member 3): (TS23, RNA in situ) PMID:21267068
- Lhfpl3: (TS23, RNA in situ) PMID:21267068
- Lhfpl6: (TS23, RNA in situ) PMID:21267068
- Lhx1: (TS19, RNA in situ) PMID:20436479
- Lhx1os: (TS19, RNA in situ) PMID:20436479
- Lhx2: (TS19, RNA in situ) PMID:19923199; (TS19, RNA in situ) PMID:20436479
- Lhx5 (LIM homeobox protein 5): (TS21, RNA in situ) PMID:20589911; (TS19, RNA in situ) PMID:20436479; 1 more
- Lhx6 (LIM homeobox protein 6): (TS19, RNA in situ) PMID:20436479
- Lhx8: (TS21, RNA in situ) PMID:15280216; (TS19, RNA in situ) PMID:20436479
- Lhx9: (TS19, RNA in situ) PMID:20436479
- Lin7a: (TS23, RNA in situ) PMID:21267068
- Lmo3: (TS19, RNA in situ) PMID:20436479; (TS23, RNA in situ) PMID:21267068
- Lmo4: (TS23, RNA in situ) PMID:21267068
- Lmod2: (TS23, RNA in situ) PMID:21267068
- Lonrf3: (TS23, RNA in situ) PMID:21267068
- Lrrn3: (TS23, RNA in situ) PMID:21267068
- Lrrtm3: (TS23, RNA in situ) PMID:21267068
- Lrrtm4: (TS23, RNA in situ) PMID:21267068
- Lsamp: (TS19, RNA in situ) PMID:20436479
- Ltbp1: (TS19, RNA in situ) PMID:20436479
- Ltbp3 (latent transforming growth factor beta binding protein 3): (TS19, RNA in situ) PMID:20436479
- Ly6h: (TS23, RNA in situ) PMID:21267068
- Lzts1 (leucine zipper, putative tumor suppressor 1): (TS23, RNA in situ) PMID:21267068
- Mageh1: (TS19, RNA in situ) PMID:20436479
- Magel2: (TS19, RNA in situ) PMID:20436479; (TS22, RNA in situ) PMID:27436578; 1 more
- Man1a: (TS23, RNA in situ) PMID:21267068
- Map3k1: (TS23, RNA in situ) PMID:21267068
- Mapt: (TS23, RNA in situ) PMID:21267068
- Marchf1: (TS23, RNA in situ) PMID:21267068
- Mast4: (TS23, RNA in situ) PMID:21267068
- Mdga1: (TS23, RNA in situ) PMID:21267068
- Mef2c: (TS23, RNA in situ) PMID:21267068
- Meis1: (TS23, RNA in situ) PMID:21267068
- Mfng: (TS19, RNA in situ) PMID:20436479
- Mical3 (microtubule associated monooxygenase, calponin and LIM domain containing 3): (TS23, RNA in situ) PMID:21267068
